Disease: developmental and epileptic encephalopathy 84
Species: Rattus norvegicus
Database: Rat Genome Database disease ontology annotations
Description: A developmental and epileptic encephalopathy characterized by onset in the first months or years of life of refractory seizures, severely impaired global development, impaired intellectual development, absent speech, and inability to walk that has material basis in homozygous or compound heterozygous mutation in the UGDH gene on chromosome 4p14.
Identifier: DOID:0112219
Synonyms: DEE84; early infantile epileptic encephalopathy 84; EIEE84; Jamuar syndrome; UGDH-RELATED CONDITION
Parent terms: is a early infantile epileptic encephalopathy; is a autosomal recessive disease; is a developmental and epileptic encephalopathy
Evidence codes: ISO sequence orthology

Genes annotated directly (1):
- Ugdh (UDP-glucose 6-dehydrogenase): ISO from OMIM; ISO from ClinVar PMID:25741868
